Organism: Xenopus laevis
Source: Gene Ontology annotations
Aspect: biological process
Evidence codes: IMP mutant phenotype

Genes annotated directly (1):
- sdc4.L (syndecan 4 L homeolog): acts upstream of or within positive effect, IMP PMID:38634469

GO term: trunk neural crest cell migration
The characteristic movement of trunk neural crest cells from the neural tube to other locations in the vertebrate embryo.
Identifier: GO:0036484
Synonyms: trunk NCC migration
Parent terms: is a neural crest cell migration; part of trunk segmentation
